GO term: cAMP biosynthetic process
Species: Rattus norvegicus
Database: Gene Ontology annotations
Description: The chemical reactions and pathways resulting in the formation of the nucleotide cAMP (cyclic AMP, adenosine 3',5'-cyclophosphate).
Identifier: GO:0006171
Synonyms: 3',5' cAMP biosynthesis; 3',5' cAMP biosynthetic process; 3',5'-cAMP biosynthesis; 3',5'-cAMP biosynthetic process; adenosine 3',5'-cyclophosphate biosynthesis; adenosine 3',5'-cyclophosphate biosynthetic process
Parent terms: is a purine ribonucleotide biosynthetic process; is a cyclic nucleotide biosynthetic process; is a cAMP metabolic process
Aspect: biological process
Evidence codes: IBA biological aspect of ancestor; IDA direct assay; IEA electronic annotation; IMP mutant phenotype; ISO sequence orthology

Genes annotated directly (17):
- Adcy1 (adenylate cyclase 1): involved in, IDA PMID:14985420; IEA
- Adcy10 (adenylate cyclase 10): involved in, IMP PMID:16627466; IMP PMID:16964251; IDA PMID:7225326; IDA PMID:9874775; 2 more
- Adcy2 (adenylate cyclase 2): involved in, IDA PMID:10427002; IDA PMID:11738086; IDA PMID:12711600; IDA PMID:18164588; 2 more
- Adcy3 (adenylate cyclase 3): involved in, IDA PMID:12711600; IDA PMID:24363043; IEA; IBA; 1 more
- Adcy4 (adenylate cyclase 4): involved in, IDA PMID:11738086; IDA PMID:12711600; IDA PMID:8900209; IEA; 1 more
- Adcy5 (adenylate cyclase 5): involved in, IDA PMID:10894801; IDA PMID:11738086; IDA PMID:12711600; IEA; 2 more
- Adcy6 (adenylate cyclase 6): involved in, IMP PMID:10866989; IDA PMID:10894801; IDA PMID:11738086; IDA PMID:12711600; 6 more
- Adcy7 (adenylate cyclase 7): involved in, IDA PMID:12711600; IEA; IBA; ISO
- Adcy8 (adenylate cyclase 8): involved in, IMP PMID:16741924; IMP PMID:19305019; IMP PMID:19444869; IEA; 1 more
- Adcy9 (adenylate cyclase 9): acts upstream of or within, ISO | involved in, IMP PMID:19444869; IBA; IEA; ISO
- Adcyap1 (adenylate cyclase activating polypeptide 1): involved in, IDA PMID:17901570
- Adcyap1r1 (ADCYAP receptor type I): involved in, IDA PMID:8396727
- Cartpt (CART prepropeptide): involved in, IDA PMID:23250745
- Ntsr1 (neurotensin receptor 1): involved in, IMP PMID:12869647
- Ptger2 (prostaglandin E receptor 2): involved in, IDA PMID:19233324
- Ptger3 (prostaglandin E receptor 3): involved in, IMP PMID:11278900
- Ptger4 (prostaglandin E receptor 4): involved in, IMP PMID:11278900; IDA PMID:19233324
